Structure: pelvic fin field
Species: Danio rerio
Database: Alliance of Genome Resources curated wild-type expression
Description: Portion of tissue in the pelvic region that develops into the pelvic fin bud.
Identifier: ZFA:0001454
Synonyms: pelvic fin fields
Parent terms: is a anatomical entity; is a portion of tissue; part of posterior lateral plate mesoderm
Aspect: zebrafish anatomy

Genes expressed here (1):
- frzb (frizzled related protein): (Pharyngula:Prim-15, RNA in situ) PMID:16504595
